GO term: regulation of wound healing
Species: Homo sapiens
Database: Gene Ontology annotations
Description: Any process that modulates the rate, frequency, or extent of the series of events that restore integrity to a damaged tissue, following an injury.
Identifier: GO:0061041
Parent terms: is a regulation of response to wounding
Regulates: regulates wound healing
Child terms with annotated genes: regulation of blood coagulation (64); regulation of vascular wound healing (14); negative regulation of wound healing (65); positive regulation of wound healing (68); regulation of wound healing, spreading of epidermal cells (11)
Aspect: biological process
Evidence codes: IBA biological aspect of ancestor; IC inferred by curator; IDA direct assay; IEA electronic annotation; IMP mutant phenotype; ISS sequence or structural similarity

Genes annotated directly (5):
- CADM4 (cell adhesion molecule 4): involved in, IMP (occurs in endothelial cell) PMID:25893857; IBA; IEA
- PLAU (plasminogen activator, urokinase): involved in, IC PMID:8837777; IEA
- SRSF6 (serine and arginine rich splicing factor 6): involved in, IMP PMID:24440982
- TNFRSF12A (TNF receptor superfamily member 12A): involved in, IDA (occurs in endothelial cell) PMID:11728344
- VIL1 (villin 1): involved in, ISS; IEA

Shown not to apply (1):
- CRK (CRK proto-oncogene, adaptor protein)

Further genes annotated to more specific terms (130):
- ABHD17A (abhydrolase domain containing 17A, depalmitoylase)
- ACTG1 (actin gamma 1)
- ADAMTS18 (ADAM metallopeptidase with thrombospondin type 1 motif 18)
- ADRA2A (adrenoceptor alpha 2A)
- ADTRP (androgen dependent TFPI regulating protein)
- AJAP1 (adherens junctions associated protein 1)
- ALOX12 (arachidonate 12-lipoxygenase, 12S type)
- ALOX5 (arachidonate 5-lipoxygenase)
- ANO6 (anoctamin 6)
- ANXA1 (annexin A1)
- APCS (amyloid P component, serum)
- APOE (apolipoprotein E)
- APOH (apolipoprotein H)
- ARFGEF1 (ARF guanine nucleotide exchange factor 1)
- C1QTNF1 (C1q and TNF related 1)
- CASK (calcium/calmodulin dependent serine protein kinase)
- CAV1 (caveolin 1)
- CCN4 (cellular communication network factor 4)
- CD109 (CD109 molecule)
- CD36 (CD36 molecule (CD36 blood group))
- CD9 (CD9 molecule)
- CEACAM1 (CEA cell adhesion molecule 1)
- CLASP1 (cytoplasmic linker associated protein 1)
- CLASP2 (cytoplasmic linker associated protein 2)
- CLDN1 (claudin 1)
- CLDN3 (claudin 3)
- CLDN4 (claudin 4)
- CLEC7A (C-type lectin domain containing 7A)
- CPB2 (carboxypeptidase B2)
- CRK (CRK proto-oncogene, adaptor protein)
- DDR2 (discoidin domain receptor tyrosine kinase 2)
- DMTN (dematin actin binding protein)
- DSC2 (desmocollin 2)
- DUOX1 (dual oxidase 1)
- DUOX2 (dual oxidase 2)
- EDN1 (endothelin 1)
- EMILIN1 (elastin microfibril interfacer 1)
- EMILIN2 (elastin microfibril interfacer 2)
- ENPP4 (ectonucleotide pyrophosphatase/phosphodiesterase 4)
- EPHB2 (EPH receptor B2)
- EPPK1 (epiplakin 1)
- F11 (coagulation factor XI)
- F12 (coagulation factor XII)
- F2 (coagulation factor II, thrombin)
- F2R (coagulation factor II thrombin receptor)
- F2RL1 (F2R like trypsin receptor 1)
- F3 (coagulation factor III, tissue factor)
- F7 (coagulation factor VII)
- FAP (fibroblast activation protein alpha)
- FERMT1 (FERM domain containing kindlin 1)
- FERMT2 (FERM domain containing kindlin 2)
- FGA (fibrinogen alpha chain)
- FGB (fibrinogen beta chain)
- FGF2 (fibroblast growth factor 2)
- FGG (fibrinogen gamma chain)
- FIGNL2 (fidgetin like 2)
- FOXA2 (forkhead box A2)
- FOXC2 (forkhead box C2)
- GP1BA (glycoprotein Ib platelet subunit alpha)
- HBEGF (heparin binding EGF like growth factor)
- HMGB1 (high mobility group box 1)
- HPSE (heparanase)
- HRAS (HRas proto-oncogene, GTPase)
- HRG (histidine rich glycoprotein)
- HTN1 (histatin 1)
- HTN3 (histatin 3)
- INSL3 (insulin like 3)
- ITGB1 (integrin subunit beta 1)
- KANK1 (KN motif and ankyrin repeat domains 1)
- KLKB1 (kallikrein B1)
- KNG1 (kininogen 1)
- KRT1 (keratin 1)
- MIR1298 (microRNA 1298)
- MIR15B (microRNA 15b)
- MIR200B (microRNA 200b)
- MIR221 (microRNA 221)
- MIR29A (microRNA 29a)
- MIR34A (microRNA 34a)
- MIR451A (microRNA 451a)
- MMRN1 (multimerin 1)
- MTOR (mechanistic target of rapamycin kinase)
- MYLK (myosin light chain kinase)
- MYOZ1 (myozenin 1)
- NFE2L2 (NFE2 like bZIP transcription factor 2)
- NOS3 (nitric oxide synthase 3)
- OCLN (occludin)
- OPN5 (opsin 5)
- PDGFA (platelet derived growth factor subunit A)
- PDGFB (platelet derived growth factor subunit B)
- PDGFRA (platelet derived growth factor receptor alpha)
- PF4 (platelet factor 4)
- PHLDB2 (pleckstrin homology like domain family B member 2)
- PLAT (plasminogen activator, tissue type)
- PLAUR (plasminogen activator, urokinase receptor)
- PLG (plasminogen)
- PRDX2 (peroxiredoxin 2)
- PRKCD (protein kinase C delta)
- PRKCE (protein kinase C epsilon)
- PRKG1 (protein kinase cGMP-dependent 1)
- PROC (protein C, inactivator of coagulation factors Va and VIIIa)
- PTEN (phosphatase and tensin homolog)
- PTK2 (protein tyrosine kinase 2)
- REG3A (regenerating family member 3 alpha)
- REG3G (regenerating family member 3 gamma)
- RREB1 (ras responsive element binding protein 1)
- SERPINB2 (serpin family B member 2)
- SERPINC1 (serpin family C member 1)
- SERPINE1 (serpin family E member 1)
- SERPINE2 (serpin family E member 2)
- SERPINF2 (serpin family F member 2)
- SH2B3 (SH2B adaptor protein 3)
- SLC12A2 (solute carrier family 12 member 2)
- SMAD3 (SMAD family member 3)
- SMOC2 (SPARC related modular calcium binding 2)
- ST3GAL4 (ST3 beta-galactoside alpha-2,3-sialyltransferase 4)
- TBXA2R (thromboxane A2 receptor)
- TFPI (tissue factor pathway inhibitor)
- THBD (thrombomodulin)
- THBS1 (thrombospondin 1)
- TINCR (TINCR ubiquitin domain containing)
- TMEM97 (transmembrane protein 97)
- TMX1 (thioredoxin related transmembrane protein 1)
- TNF (tumor necrosis factor)
- TNFAIP3 (TNF alpha induced protein 3)
- TSPAN8 (tetraspanin 8)
- USF1 (upstream transcription factor 1)
- VEGFB (vascular endothelial growth factor B)
- VTN (vitronectin)
- WNT4 (Wnt family member 4)
- XBP1 (X-box binding protein 1)
